# head behavior variant

Organism: Caenorhabditis elegans
Source: WormBase phenotype annotations

Variations in the specific actions or reactions of the head in response to external or internal stimuli compared to that observed in control animals.

Genes whose perturbation gives this phenotype (2):
- cst-1 (Serine/threonine-protein kinase cst-1 37kDa subunit): (RNAi) WBPaper00006132
- cst-2 (Serine/threonine-protein kinase cst-1): (RNAi) WBPaper00006132

Further genes annotated to more specific terms (7):
aak-2, apm-1, lgc-55, mec-4, par-4, pezo-1, unc-23

Identifier: WBPhenotype:0000595
Parent terms: is a organism segment behavior variant
Child terms with annotated genes: head muscle behavior variant (1); suppression of head oscillations defective (3); head movement decreased (2); head movement increased (1)
